# LNCaP-Clone-FGC

Organism: Homo sapiens
Source: Harmonizome dataset Sanger Dependency Map Cancer Cell Line Proteomics
Set type: cell line
Association: gene-cell line associations by differential expression of genes across cell lines
Measurement: protein expression by mass spectrometry

cell line derived from Prostate Carcinoma Metastasis (Cell Model Passports, SIDM00683)

Higher abundance (99):
ACADSB ACTA1 AFG3L2 ALDH6A1 AMACR AMOT ARG2 C1QBP CDK4 CHD6 CHD8 CKM CLPP CMC2 COA4 COX6A1 CPT2 CYB5A DBT DDX19A DHRS7 DHX40 DPP7 ECH1 ECHS1
ENDOD1 ENGASE EPHA2 ETFDH FAM193B FECH FH FOLH1 GADD45GIP1 GCSH GDF15 GFM2 GUF1 HINT2 HMOX1 HOXA10 HSD17B8 HSPD1 HSPE1 ISCA2 ISOC2 IVD KIF5C LAMTOR5 LOC102724978
LOC105371745 LOC105374084 LOC440792 LYPLAL1 LYRM7 MBLAC2 MIA3 MROH6 MRPL23 MRPL24 MRPL30 MRPL34 MRPL4 MRPL40 MRPL43 MRPL50 MRPL51 MRPL54 MRPL55 NADK2 NCAM2 NDUFA2 NDUFB1 NDUFB7 NDUFS8
NDUFV2 NR4A2 NUDT19 NVL OR52N2 PAM16 PCK2 PDHX PDSS2 PLGRKT PRR36 PURA QPRT RDH11 SDR39U1 SLC4A4 STARD9 SWAP70 THNSL1 TIMM13 TIMM8B TXNRD2 XPO5 XYLT2

Lower abundance (99):
- ABCB1 (ATP binding cassette subfamily B member 1)
- ABT1 (activator of basal transcription 1)
- ACTBL2 (actin beta like 2)
- ACTR3 (actin related protein 3)
- ARL6IP6 (ARF like GTPase 6 interacting protein 6)
- ARPC1B (actin related protein 2/3 complex subunit 1B)
- BID (BH3 interacting domain death agonist)
- CAPZB (capping actin protein of muscle Z-line subunit beta)
- CAVIN2 (caveolae associated protein 2)
- CCDC9 (coiled-coil domain containing 9)
- CDC42 (cell division cycle 42)
- CDK5R2 (cyclin dependent kinase 5 regulatory subunit 2)
- CERS1 (ceramide synthase 1)
- CLP1 (cleavage factor polyribonucleotide kinase subunit 1)
- CLPTM1 (CLPTM1 regulator of GABA type A receptor forward trafficking)
- CNN2 (calponin 2)
- CSNK1D (casein kinase 1 delta)
- CUX1 (cut like homeobox 1)
- DDB1 (damage specific DNA binding protein 1)
- DDX50 (DExD-box helicase 50)
- DHX16 (DEAH-box helicase 16)
- DNAH5 (dynein axonemal heavy chain 5)
- DYNLT1 (dynein light chain Tctex-type 1)
- EHBP1L1 (EH domain binding protein 1 like 1)
- EIF2B2 (eukaryotic translation initiation factor 2B subunit beta)
- EIF4G3 (eukaryotic translation initiation factor 4 gamma 3)
- ELL (elongation factor for RNA polymerase II)
- FRG1 (FSHD region gene 1)
- GEMIN5 (gem nuclear organelle associated protein 5)
- GPX8 (glutathione peroxidase 8 (putative))
- GSTP1 (glutathione S-transferase pi 1)
- HEATR3 (HEAT repeat containing 3)
- HP1BP3 (heterochromatin protein 1 binding protein 3)
- HPRT1 (hypoxanthine phosphoribosyltransferase 1)
- HRCT1 (histidine rich carboxyl terminus 1)
- IGF2BP2 (insulin like growth factor 2 mRNA binding protein 2)
- KPNA3 (karyopherin subunit alpha 3)
- KPNA7 (karyopherin subunit alpha 7)
- KRT73 (keratin 73)
- LMTK2 (lemur tail kinase 2)
- LOC101929355
- MAD2L1 (mitotic arrest deficient 2 like 1)
- MAD2L2 (mitotic arrest deficient 2 like 2)
- MED12 (mediator complex subunit 12)
- MED18 (mediator complex subunit 18)
- NCK1 (NCK adaptor protein 1)
- NMRAL1 (NmrA like redox sensor 1)
- NMT1 (N-myristoyltransferase 1)
- NUBP1 (NUBP iron-sulfur cluster assembly factor 1, cytosolic)
- NUP160 (nucleoporin 160)
- OARD1 (O-acyl-ADP-ribose deacylase 1)
- ORC2 (origin recognition complex subunit 2)
- PALLD (palladin, cytoskeletal associated protein)
- PDCL3 (phosducin like 3)
- PITPNB (phosphatidylinositol transfer protein beta)
- POGLUT1 (protein O-glucosyltransferase 1)
- POLE3 (DNA polymerase epsilon 3, accessory subunit)
- POLR1B (RNA polymerase I subunit B)
- POLR2A (RNA polymerase II subunit A)
- POLR3D (RNA polymerase III subunit D)
- PTPRU (protein tyrosine phosphatase receptor type U)
- PUS7 (pseudouridine synthase 7)
- RARS2 (arginyl-tRNA synthetase 2, mitochondrial)
- RBM27 (RNA binding motif protein 27)
- RHEB (Ras homolog, mTORC1 binding)
- RMI2 (RecQ mediated genome instability 2)
- RPL3 (ribosomal protein L3)
- SEC11A (SEC11 homolog A, signal peptidase complex subunit)
- SEC24D (SEC24 homolog D, COPII component)
- SFI1 (SFI1 centrin binding protein)
- SIM2 (SIM bHLH transcription factor 2)
- SLC2A1 (solute carrier family 2 member 1)
- SLC30A7 (solute carrier family 30 member 7)
- SMC6 (structural maintenance of chromosomes 6)
- SRC (SRC proto-oncogene, non-receptor tyrosine kinase)
- SRPK1 (SRSF protein kinase 1)
- SRSF4 (serine and arginine rich splicing factor 4)
- STAMBP (STAM binding protein)
- STK11IP (serine/threonine kinase 11 interacting protein)
- STK24 (serine/threonine kinase 24)
- STX2 (syntaxin 2)
- TCEA3 (transcription elongation factor A3)
- TES (testin LIM domain protein)
- TOP2A (DNA topoisomerase II alpha)
- TRMT6 (tRNA methyltransferase 6 non-catalytic subunit)
- TSR1 (TSR1 ribosome maturation factor)
- TTC17 (tetratricopeptide repeat domain 17)
- UBA5 (ubiquitin like modifier activating enzyme 5)
- UBE2G2 (ubiquitin conjugating enzyme E2 G2)
- UFSP2 (UFM1 specific peptidase 2)
- UQCC1 (ubiquinol-cytochrome c reductase complex assembly factor 1)
- USP15 (ubiquitin specific peptidase 15)
- USP8 (ubiquitin specific peptidase 8)
- VKORC1L1 (vitamin K epoxide reductase complex subunit 1L1)
- VPS25 (vacuolar protein sorting 25 homolog)
- WDFY1 (WD repeat and FYVE domain containing 1)
- WDR13 (WD repeat domain 13)
- ZFAND6 (zinc finger AN1-type containing 6)
- ZNF281 (zinc finger protein 281)

Link: https://cellmodelpassports.sanger.ac.uk/passports/SIDM00683
